regulation of intracellular signal transduction (GO:1902531)
Caenorhabditis elegans, WormEnrichr library GO Biological Process AutoRIF

Set type: genes linked to the term through PubMed papers that mention both

Genes (110):
- rab-5 (small monomeric GTPase)
- ins-18 (INSulin related)
- gpb-1 (Guanine nucleotide-binding protein subunit beta-1;WD_REPEATS_REGION domain-containing protein)
- arf-1 (ADP-ribosylation factor 1-like 2)
- cul-3 (Cullin family profile domain-containing protein;Cullin neddylation domain-containing protein;Cullin-3)
- dbl-1 (Protein dbl-1)
- akt-1 (Serine/threonine-protein kinase akt-1)
- trx-3 (protein-disulfide reductase)
- egl-43 (Zinc finger protein egl-43)
- mei-2 (Meiotic spindle formation protein 2)
- atfs-1 (Stress activated transcription factor atfs-1)
- nhr-49 (NR LBD domain-containing protein;Nuclear hormone receptor family member nhr-49)
- mml-1 (BHLH domain-containing protein;Protein WBSCR14 homolog)
- skn-1 (BZIP domain-containing protein;Protein skinhead-1)
- daf-4 (Cell surface receptor daf-4;Serine/threonine-protein kinase receptor;receptor protein serine/threonine kinase)
- crh-1 (CREB homolog crh-1)
- let-23 (Receptor tyrosine-protein kinase let-23;receptor protein-tyrosine kinase)
- sdz-23 (EGF-like domain-containing protein)
- epg-7 (Autophagy-related protein 11 C-terminal domain-containing protein)
- glr-1 (Glutamate receptor 1)
- ceh-23 (Homeobox protein ceh-23)
- cdc-42 (Cell division control protein 42 homolog)
- mtl-1 (Metallothionein-1)
- rab-7 (Ras-related protein Rab-7a)
- daf-16 (Forkhead box protein O)
- mig-10 (Abnormal cell migration protein 10)
- unc-101 (AP-1 complex subunit mu-1-I;MHD domain-containing protein)
- rsef-1 (Ras and EF-hand domain-containing protein homolog)
- mel-26 (Protein maternal effect lethal 26;Protein roadkill)
- puf-8 (PUM-HD domain-containing protein)
- wee-1.1 (Membrane-associated tyrosine- and threonine-specific cdc2-inhibitory kinase wee-1.1)
- hsp-4 (Endoplasmic reticulum chaperone BiP homolog;Heat shock 70 kDa protein D)
- mec-8 (RRM domain-containing protein)
- unc-40 (Netrin receptor unc-40)
- exc-7 (RRM domain-containing protein)
- mxl-2 (Max-like protein homolog 2)
- unc-53 (Adapter protein unc-53;Calponin-homology (CH) domain-containing protein)
- lid-1 (AB hydrolase-1 domain-containing protein;Abhydrolase domain-containing protein lid-1)
- daf-2 (Insulin-like receptor subunit beta;Protein kinase domain-containing protein;receptor protein-tyrosine kinase)
- sir-2.1 (NAD-dependent protein deacetylase sir-2.1)
- him-4 (EGF-like domain-containing protein;Ig-like domain-containing protein)
- mdl-1 (Mad-like protein 1)
- age-1 (Phosphatidylinositol 3-kinase age-1)
- pdr-1 (E3 ubiquitin-protein ligase parkin;RBR-type E3 ubiquitin transferase;Ubiquitin-like domain-containing protein)
- madd-3 (Protein kinase domain-containing protein;putative dual specificity protein kinase madd-3)
- gbb-2 (Gamma-aminobutyric acid type B receptor subunit 2)
- end-3 (GATA-type domain-containing protein)
- aak-2 (5'-AMP-activated protein kinase catalytic subunit alpha-2)
- elt-2 (Transcription factor elt-2)
- pmk-3 (Mitogen-activated protein kinase pmk-3;mitogen-activated protein kinase)
- pdk-1 (3-phosphoinositide-dependent protein kinase 1)
- ifg-1 (MIF4G domain-containing protein)
- mei-1 (Meiotic spindle formation protein mei-1)
- atgl-1 (PNPLA domain-containing protein;Patatin-like phospholipase domain-containing protein atgl-1)
- fos-1 (Transcription factor fos-1)
- C30H6.8 (protein-disulfide reductase)
- let-363 (Target of rapamycin homolog)
- zmp-1 (Matrix metalloproteinase-A)
- crtc-1 (CREB-regulated transcription coactivator 1 homolog)
- exc-5 (DH domain-containing protein)
- cdh-3 (Cadherin-3)
- exc-6 (Excretory canal abnormal protein 6)
- hecd-1 (E3 ubiquitin-protein ligase;E3 ubiquitin-protein ligase hecd-1)
- cup-5 (Polycystin cation channel PKD1/PKD2 domain-containing protein)
- atad-3 (ATPase family AAA domain-containing protein 3)
- cep-1 (Transcription factor cep-1)
- cul-2 (Cullin-2)
- acy-3 (adenylate cyclase)
- fox-1 (Sex determination protein fox-1)
- sbp-1 (Processed sterol regulatory element binding protein sbp-1)
- inft-2 (FH2 domain-containing protein)
- agef-1 (SEC7 domain-containing protein)
- madd-4 (Protein madd-4)
- farl-11 (DUF3402 domain-containing protein;Far11/STRP C-terminal domain-containing protein)
- dlk-1 (Mitogen-activated protein kinase kinase kinase dlk-1)
- hsp-6 (Heat shock protein hsp-6)
- lgg-1 (Protein lgg-1)
- hlh-30 (Helix-loop-helix protein 30)
- fpn-1.1 (Solute carrier family 40 member)
- arf-6 (ADP-ribosylation factor 6)
- ztf-8 (C2H2-type domain-containing protein)
- sek-1 (Dual specificity mitogen-activated protein kinase kinase sek-1)
- mev-1 (Succinate dehydrogenase cytochrome b560 subunit, mitochondrial)
- end-1 (GATA-type domain-containing protein)
- sek-3 (mitogen-activated protein kinase kinase)
- cbs-2 (Putative cystathionine beta-synthase cbs-2)
- dkf-1 (Serine/threonine-protein kinase dkf-1)
- pmk-1 (Mitogen-activated protein kinase pmk-1)
- gst-14 (glutathione transferase)
- rsa-2 (Regulator of spindle assembly protein 2)
- gcs-1 (Glutamate--cysteine ligase)
- cyk-1 (WAPL domain-containing protein)
- lars-1 (Leucine--tRNA ligase)
- egl-45 (Eukaryotic translation initiation factor 3 subunit A)
- unc-73 (CRAL-TRIO domain-containing protein;DH domain-containing protein;Rho guanine nucleotide exchange factor 26;Triple functional domain protein)
- eat-4 (Major facilitator superfamily (MFS) profile domain-containing protein;putative vesicular glutamate transporter eat-4)
- atf-7 (Transcription factor atf-7)
- osm-11 (Notch ligand osm-11)
- mbk-2 (Dual specificity tyrosine-phosphorylation-regulated kinase mbk-2)
- eva-1 (Protein eva-1;SUEL-type lectin domain-containing protein)
- lig-4 (DNA ligase IV)
- rfl-1 (NEDD8-activating enzyme E1 catalytic subunit)
- cmk-1 (Calcium/calmodulin-dependent protein kinase type 1)
- lin-3 (EGF-like domain-containing protein;Protein lin-3)
- ckk-1 (Calcium/calmodulin-dependent protein kinase kinase)
- mdt-15 (Mediator of RNA polymerase II transcription subunit 15)
- sma-6 (Serine/threonine-protein kinase receptor sma-6)
- lin-12 (lin-12/Notch intracellular domain)
- ocr-2 (Ion transport domain-containing protein)
- egl-1 (Programmed cell death activator egl-1)
